hydrogen sulfide biosynthetic process (GO:0070814)
Homo sapiens, miEAA, GO Annotations indirect mature

microRNAs (105):
- hsa-miR-6785-5p
- hsa-miR-580-5p
- hsa-miR-5006-5p
- hsa-miR-3972
- hsa-miR-483-5p
- hsa-miR-455-3p
- hsa-miR-3150a-3p
- hsa-miR-6742-3p
- hsa-miR-8089
- hsa-miR-1202
- hsa-miR-4421
- hsa-miR-4713-5p
- hsa-miR-6867-3p
- hsa-miR-6763-5p
- hsa-miR-6512-3p
- hsa-miR-4433a-3p
- hsa-miR-4684-5p
- hsa-miR-1343-5p
- hsa-miR-1271-3p
- hsa-miR-214-5p
- hsa-miR-323b-3p
- hsa-miR-4755-3p
- hsa-miR-3127-3p
- hsa-miR-629-3p
- hsa-miR-16-2-3p
- hsa-miR-6499-3p
- hsa-miR-4768-3p
- hsa-miR-6720-5p
- hsa-miR-4267
- hsa-miR-3675-3p
- hsa-miR-766-3p
- hsa-miR-3175
- hsa-miR-6811-3p
- hsa-miR-193b-3p
- hsa-miR-7847-3p
- hsa-miR-106b-3p
- hsa-miR-6771-3p
- hsa-miR-5186
- hsa-miR-335-5p
- hsa-miR-508-5p
- hsa-miR-5093
- hsa-miR-4728-5p
- hsa-miR-4537
- hsa-miR-766-5p
- hsa-miR-7106-5p
- hsa-miR-550a-5p
- hsa-miR-1343-3p
- hsa-miR-6825-5p
- hsa-miR-92a-3p
- hsa-miR-6851-5p
- hsa-miR-3145-5p
- hsa-miR-6086
- hsa-miR-26b-5p
- hsa-miR-939-5p
- hsa-miR-149-5p
- hsa-miR-191-5p
- hsa-miR-550b-2-5p
- hsa-miR-652-3p
- hsa-miR-6514-3p
- hsa-miR-548as-3p
- hsa-miR-6756-3p
- hsa-miR-550a-3-5p
- hsa-miR-5699-3p
- hsa-miR-615-3p
- hsa-miR-7977
- hsa-miR-4470
- hsa-miR-4722-5p
- hsa-miR-6783-5p
- hsa-miR-377-5p
- hsa-miR-6852-5p
- hsa-miR-1227-3p
- hsa-miR-4453
- hsa-miR-8055
- hsa-miR-6134
- hsa-miR-939-3p
- hsa-miR-942-3p
- hsa-miR-6840-3p
- hsa-miR-4700-5p
- hsa-miR-6516-5p
- hsa-miR-3190-5p
- hsa-miR-4667-5p
- hsa-miR-6849-3p
- hsa-miR-3672
- hsa-miR-7-5p
- hsa-miR-665
- hsa-miR-324-5p
- hsa-miR-6732-3p
- hsa-miR-6736-3p
- hsa-miR-129-5p
- hsa-miR-192-5p
- hsa-miR-195-3p
- hsa-miR-149-3p
- hsa-miR-6832-3p
- hsa-miR-215-5p
- hsa-miR-3689d
- hsa-miR-6864-3p
- hsa-miR-4786-5p
- hsa-miR-4538
- hsa-miR-7854-3p
- hsa-miR-6783-3p
- hsa-miR-3926
- hsa-miR-6883-5p
- hsa-miR-765
- hsa-miR-6880-5p
- hsa-miR-548s
